Organism: Homo sapiens
Source: Harmonizome dataset DGIdb Drug Targets 2026
Set type: drug
Association: protein-drug associations by data aggregation and curation
Measurement: association by data aggregation

Genes (97):
CAMK2A, NEK4, CSNK1G1, PHKG2, CSNK1G2, HIPK4, WEE1, SGK2, FER, NEK2, CAMK2D, HIPK2, AURKC, IKBKE, TBK1, BRSK1, CSNK1A1, STK17A, DAPK3, CAMK2B, TNK2, CAMK2G, MKNK2, PKN2, PAK4,
PRKACA, CDC7, CSNK2A1, MARK3, EPHA2, IRAK1, CSNK1D, MAP3K20, PDPK1, MAP4K2, AURKA, LTK, ITK, STK3, MAPK12, FRK, AURKB, PRKAA1, SLK, GSK3A, TAOK1, CLK2, PLK4, PRKD2, MAP4K5,
DYRK1A, RPS6KA3, PRKD3, IRAK4, MAPK9, MAP4K4, FYN, CHEK2, RPS6KB1, BLK, ROCK1, LYN, CHEK1, ROS1, CLK4, SYK, ROCK2, NTRK3, CDK5, MAPK8, INSR, SRC, GSK3B, LCK, TYK2,
AKT1, PDGFRA, CDK1, CSF1R, ABL1, KDR, RET, JAK3, FLT1, FGFR3, CDK2, MET, KIT, FGFR1, JAK2, YES1, CYP2C9, FLT3, CYP2C19, EGFR, CYP2D6, CYP3A4

Gene set: CYC-116
Link: https://dgidb.org/results?searchType=drug&searchTerms=CYC-116
